Regulon: WRKY75 binding targets (part 1 of 3)
Species: Arabidopsis thaliana
Database: Plant Cistrome DAP-seq (O'Malley et al. 2016)
Family: WRKY
Product: WRKY DNA-binding protein 75
GEO sample: GSM1925734
Assay: DAP-seq on native, methylated leaf genomic DNA
Peaks: 19311
Target rule: peak summit from 1,000 bp upstream to 200 bp downstream of the gene start

Genes with a peak near their start (6608):
2A6, 3BETAHSD/D1, 5PTase12, 5PTase14, A/N-InvD, A7, AAC2, AAC3, AAE14, AAE15, AAE18, AAE5, AAE7, AAO3, AAP6, AAP8, AAT1, ABA2, ABC1, ABCA10, ABCA6, ABCA7, ABCA9, ABCB11, ABCB12,
ABCB17, ABCB24, ABCB27, ABCB4, ABCB6, ABCC11, ABCC12, ABCC5, ABCC6, ABCC7, ABCD1, ABCE1, ABCE3, ABCG1, ABCG16, ABCG19, ABCG24, ABCG27, ABCG28, ABCG30, ABCG35, ABCG4, ABCG40, ABCG41, ABCG42,
ABCI1, ABCI12, ABCI19, ABI5, ABO3, ABR1, ACA.l, ACA1, ACA2, ACA3, ACBP4, ACBP5, ACD2, ACD6, ACHT5, ACI1, ACLA-1, ACLA-3, ACO1, ACO2, ACR12, ACR6, ACR7, ACS, ACS5,
ACS7, ACT11, ACT12, ACX1, ACX5, ADF11, ADF2, ADF4, ADF8, ADK1, ADR1, ADR1-L1, ADSS, ADT1, AE7, AER, AFB2, AFB4, AFO, AGC1.5, AGC2-1, AGD1, AGD13, AGD2, AGD4,
AGD7, AGD8, AGL105, AGL15, AGL44, AGL48, AGL57, AGL66, AGL71, AGL81, AGL91, AGL95, AGL97, AGO4, AGO5, AGP11, AGP16, AGP2, AGP26, AGP27, AGP30, AGP4, AGP6, AHA10, AHP5,
AIG2L, AIR12, AK-HSDH I, AKR4C10, AKR4C11, AKRP, AL3, AL4, ALA2, ALA3, AlaAT1, ALAAT2, ALB1, ALD1, ALDH22A1, ALDH3I1, ALDH6B2, ALF5, ALG10, ALMT1, ALMT12, ALPHA DOX2, alpha-ADR, ALPHA-VPE, ALY2,
AME3, AMSH1, AMSH3, AMT1;1, AMT1;3, AMY1, AMY2, AMY3, AN, ANK1, ANL2, ANN5, ANX1, ANX2, AOC3, AOS, AOX1A, AP2, AP4.3A, APC1, APC3, APC8, APD2, APE1, APEM9,
APG12B, APG2, APG7, APK, APK2B, APL1, APM1, APO3, APO4, APPB1, APR3, APRL5, APRL7, APRR6, APS3, APT1, APT3, APTX, APX6, APY1, AR401, AR781, ARC3, ARC5, ARF1,
ARF2, ARF3, ARF8, ARFA1E, ARFB1B, ARI15, ARO4, ARR6, ARSK1, ASA1, ASB1, ASE1, ASG3, ASG5, ASG7, ASHR2, ASIL2, ASL1, ASN3, AT1G01100, AT1G01115, AT1G01350, AT1G01440, AT1G01448, AT1G01471,
AT1G01540, AT1G01570, AT1G01660, AT1G01670, AT1G01980, AT1G01990, AT1G02020, AT1G02030, AT1G02040, AT1G02160, AT1G02260, AT1G02360, AT1G02405, AT1G02410, AT1G02475, AT1G02490, AT1G02590, AT1G02610, AT1G02620, AT1G02670, AT1G02740, AT1G02750, AT1G02810, AT1G03030, AT1G03040,
AT1G03050, AT1G03100, AT1G03103, AT1G03180, AT1G03210, AT1G03260, AT1G03270, AT1G03290, AT1G03370, AT1G03520, AT1G03560, AT1G03590, AT1G03610, AT1G03650, AT1G03660, AT1G03730, AT1G03740, AT1G03910, AT1G03960, AT1G03982, AT1G03990, AT1G04030, AT1G04171, AT1G04200, AT1G04330,
AT1G04360, AT1G04390, AT1G04420, AT1G04500, AT1G04501, AT1G04540, AT1G04555, AT1G04645, AT1G04780, AT1G04790, AT1G04990, AT1G05020, AT1G05060, AT1G05085, AT1G05140, AT1G05170, AT1G05205, AT1G05210, AT1G05220, AT1G05370, AT1G05450, AT1G05575, AT1G05577, AT1G05660, AT1G05675,
AT1G05700, AT1G05710, AT1G05790, AT1G05894, AT1G05920, AT1G05930, AT1G05950, AT1G05960, AT1G06002, AT1G06030, AT1G06070, AT1G06120, AT1G06135, AT1G06137, AT1G06149, AT1G06260, AT1G06330, AT1G06480, AT1G06590, AT1G06610, AT1G06620, AT1G06640, AT1G06650, AT1G06700, AT1G06790,
AT1G06840, AT1G06923, AT1G07080, AT1G07160, AT1G07170, AT1G07175, AT1G07200, AT1G07280, AT1G07310, AT1G07473, AT1G07476, AT1G07485, AT1G07520, AT1G07550, AT1G07560, AT1G07700, AT1G07710, AT1G07728, AT1G07840, AT1G07940, AT1G08050, AT1G08125, AT1G08210, AT1G08340, AT1G08350,
AT1G08360, AT1G08670, AT1G09026, AT1G09160, AT1G09170, AT1G09176, AT1G09195, AT1G09220, AT1G09260, AT1G09290, AT1G09370, AT1G09390, AT1G09410, AT1G09421, AT1G09520, AT1G09575, AT1G09600, AT1G09625, AT1G09645, AT1G09730, AT1G09740, AT1G09900, AT1G09995, AT1G10000, AT1G10040,
AT1G10050, AT1G10140, AT1G10180, AT1G10190, AT1G10340, AT1G10350, AT1G10385, AT1G10400, AT1G10410, AT1G10417, AT1G10490, AT1G10530, AT1G10585, AT1G10590, AT1G10652, AT1G10682, AT1G10745, AT1G10850, AT1G10900, AT1G10990, AT1G11030, AT1G11040, AT1G11050, AT1G11185, AT1G11200,
AT1G11240, AT1G11300, AT1G11320, AT1G11330, AT1G11370, AT1G11470, AT1G11490, AT1G11500, AT1G11540, AT1G11572, AT1G11620, AT1G11655, AT1G11740, AT1G11785, AT1G11920, AT1G11925, AT1G11930, AT1G11950, AT1G11990, AT1G12010, AT1G12030, AT1G12070, AT1G12150, AT1G12160, AT1G12211,
AT1G12250, AT1G12380, AT1G12411, AT1G12451, AT1G12500, AT1G12760, AT1G12870, AT1G12938, AT1G12990, AT1G13000, AT1G13010, AT1G13050, AT1G13310, AT1G13380, AT1G13480, AT1G13485, AT1G13510, AT1G13540, AT1G13550, AT1G13605, AT1G13609, AT1G13680, AT1G13750, AT1G13830, AT1G14010,
AT1G14020, AT1G14170, AT1G14180, AT1G14200, AT1G14205, AT1G14225, AT1G14230, AT1G14260, AT1G14390, AT1G14450, AT1G14455, AT1G14518, AT1G14550, AT1G14600, AT1G14650, AT1G14686, AT1G14688, AT1G14710, AT1G14820, AT1G14940, AT1G14960, AT1G14970, AT1G15030, AT1G15045, AT1G15090,
AT1G15350, AT1G15400, AT1G15410, AT1G15450, AT1G15490, AT1G15530, AT1G15540, AT1G15610, AT1G15620, AT1G15630, AT1G15670, AT1G15757, AT1G15760, AT1G15790, AT1G15800, AT1G15810, AT1G15825, AT1G15830, AT1G15840, AT1G15870, AT1G15885, AT1G15890, AT1G16100, AT1G16225, AT1G16230,
AT1G16260, AT1G16270, AT1G16360, AT1G16430, AT1G16445, AT1G16570, AT1G16635, AT1G16640, AT1G16670, AT1G16740, AT1G16930, AT1G17010, AT1G17145, AT1G17147, AT1G17150, AT1G17160, AT1G17230, AT1G17330, AT1G17450, AT1G17500, AT1G17600, AT1G17610, AT1G17640, AT1G17850, AT1G17860,
AT1G18160, AT1G18290, AT1G18335, AT1G18382, AT1G18390, AT1G18420, AT1G18485, AT1G18720, AT1G18740, AT1G18850, AT1G18900, AT1G18940, AT1G19020, AT1G19060, AT1G19070, AT1G19190, AT1G19210, AT1G19240, AT1G19310, AT1G19380, AT1G19390, AT1G19430, AT1G19470, AT1G19485, AT1G19710,
AT1G19840, AT1G19860, AT1G19880, AT1G20040, AT1G20310, AT1G20370, AT1G20380, AT1G20410, AT1G20515, AT1G20640, AT1G20770, AT1G20870, AT1G20875, AT1G21000, AT1G21150, AT1G21160, AT1G21280, AT1G21281, AT1G21320, AT1G21326, AT1G21370, AT1G21380, AT1G21395, AT1G21420, AT1G21520,
AT1G21540, AT1G21550, AT1G21560, AT1G21670, AT1G21730, AT1G21770, AT1G21928, AT1G22040, AT1G22080, AT1G22200, AT1G22270, AT1G22330, AT1G22403, AT1G22540, AT1G22550, AT1G22570, AT1G22651, AT1G22660, AT1G22720, AT1G22730, AT1G22810, AT1G23000, AT1G23100, AT1G23110, AT1G23120,
AT1G23201, AT1G23205, AT1G23330, AT1G23440, AT1G23510, AT1G23560, AT1G23590, AT1G23710, AT1G23720, AT1G23830, AT1G23840, AT1G24062, AT1G24140, AT1G24148, AT1G24230, AT1G24240, AT1G24320, AT1G24330, AT1G24405, AT1G24420, AT1G24440, AT1G24485, AT1G24600, AT1G25360, AT1G25375,
AT1G25390, AT1G25460, AT1G25500, AT1G25570, AT1G26100, AT1G26130, AT1G26200, AT1G26270, AT1G26380, AT1G26390, AT1G26410, AT1G26420, AT1G26430, AT1G26470, AT1G26510, AT1G26515, AT1G26640, AT1G26650, AT1G26690, AT1G26771, AT1G26773, AT1G26930, AT1G26940, AT1G27020, AT1G27060,
AT1G27170, AT1G27180, AT1G27290, AT1G27330, AT1G27350, AT1G27410, AT1G27470, AT1G27480, AT1G27520, AT1G27690, AT1G27695, AT1G27890, AT1G27921, AT1G28250, AT1G28280, AT1G28375, AT1G28390, AT1G28510, AT1G28680, AT1G28685, AT1G28690, AT1G28710, AT1G28720, AT1G28730, AT1G28740,
AT1G28750, AT1G28760, AT1G28790, AT1G28800, AT1G28810, AT1G28815, AT1G28830, AT1G28840, AT1G28850, AT1G28860, AT1G28870, AT1G28880, AT1G28890, AT1G28900, AT1G28910, AT1G28920, AT1G28930, AT1G28940, AT1G28950, AT1G28970, AT1G28980, AT1G28990, AT1G29020, AT1G29160, AT1G29179,
AT1G29180, AT1G29290, AT1G29350, AT1G29357, AT1G29530, AT1G29540, AT1G29600, AT1G29670, AT1G29720, AT1G29730, AT1G29740, AT1G30020, AT1G30060, AT1G30080, AT1G30160, AT1G30540, AT1G30550, AT1G30580, AT1G30630, AT1G30660, AT1G30680, AT1G30700, AT1G30720, AT1G30730, AT1G30750,
AT1G30755, AT1G30757, AT1G30780, AT1G30845, AT1G30860, AT1G30910, AT1G30920, AT1G30925, AT1G30930, AT1G30990, AT1G31050, AT1G31080, AT1G31090, AT1G31163, AT1G31175, AT1G31220, AT1G31390, AT1G31540, AT1G32020, AT1G32172, AT1G32375, AT1G32470, AT1G32720, AT1G32760, AT1G32928,
AT1G32950, AT1G33030, AT1G33230, AT1G33250, AT1G33320, AT1G33340, AT1G33420, AT1G33430, AT1G33475, AT1G33590, AT1G33600, AT1G33610, AT1G33612, AT1G33760, AT1G33830, AT1G33840, AT1G33860, AT1G33870, AT1G33880, AT1G33900, AT1G33910, AT1G33930, AT1G33970, AT1G34050, AT1G34270,
AT1G34280, AT1G34320, AT1G34360, AT1G34392, AT1G34420, AT1G34470, AT1G34570, AT1G34750, AT1G35250, AT1G35340, AT1G35365, AT1G35430, AT1G35435, AT1G35537, AT1G36060, AT1G36622, AT1G36640, AT1G36970, AT1G36980, AT1G42470, AT1G43630, AT1G43680, AT1G44020, AT1G44160, AT1G44740,
AT1G44760, AT1G44780, AT1G44920, AT1G45015, AT1G45229, AT1G45231, AT1G45236, AT1G45238, AT1G45240, AT1G45242, AT1G45244, AT1G45246, AT1G47370, AT1G47400, AT1G47497, AT1G47530, AT1G47810, AT1G47885, AT1G48070, AT1G48080, AT1G48200, AT1G48220, AT1G48280, AT1G48330, AT1G48400,
AT1G48490, AT1G48580, AT1G48640, AT1G48780, AT1G48950, AT1G48970, AT1G49000, AT1G49020, AT1G49030, AT1G49032, AT1G49290, AT1G49350, AT1G49390, AT1G49450, AT1G49580, AT1G49790, AT1G49800, AT1G49870, AT1G49900, AT1G50180, AT1G50440, AT1G50580, AT1G50680, AT1G50690, AT1G50730,
AT1G50732, AT1G50740, AT1G50750, AT1G50790, AT1G50820, AT1G50830, AT1G50910, AT1G50920, AT1G50980, AT1G51240, AT1G51270, AT1G51320, AT1G51330, AT1G51370, AT1G51400, AT1G51520, AT1G51620, AT1G51645, AT1G51790, AT1G51805, AT1G51820, AT1G51823, AT1G51840, AT1G51850, AT1G51860,
AT1G51890, AT1G52191, AT1G52200, AT1G52315, AT1G52325, AT1G52420, AT1G52530, AT1G52640, AT1G52710, AT1G52720, AT1G52780, AT1G52860, AT1G52870, AT1G52900, AT1G53110, AT1G53120, AT1G53163, AT1G53200, AT1G53325, AT1G53330, AT1G53350, AT1G53366, AT1G53370, AT1G53610, AT1G53620,
AT1G53625, AT1G53633, AT1G53635, AT1G53645, AT1G53660, AT1G53710, AT1G53770, AT1G53815, AT1G53820, AT1G53930, AT1G53935, AT1G54200, AT1G54230, AT1G54240, AT1G54355, AT1G54410, AT1G54420, AT1G54445, AT1G54450, AT1G54460, AT1G54700, AT1G54880, AT1G54890, AT1G55045, AT1G55070,
AT1G55152, AT1G55270, AT1G55365, AT1G55440, AT1G55450, AT1G55460, AT1G55535, AT1G55590, AT1G55690, AT1G55700, AT1G55750, AT1G55830, AT1G55928, AT1G55980, AT1G56050, AT1G56060, AT1G56085, AT1G56120, AT1G56140, AT1G56145, AT1G56180, AT1G56270, AT1G56310, AT1G56380, AT1G56415,
AT1G56460, AT1G56500, AT1G56540, AT1G56553, AT1G56660, AT1G57700, AT1G57720, AT1G57906, AT1G58050, AT1G58055, AT1G58070, AT1G58225, AT1G58390, AT1G58410, AT1G59570, AT1G59740, AT1G59835, AT1G59865, AT1G59910, AT1G59950, AT1G59960, AT1G59970, AT1G60010, AT1G60320, AT1G60380,
AT1G60420, AT1G60460, AT1G60560, AT1G60570, AT1G60670, AT1G60730, AT1G60740, AT1G60783, AT1G60830, AT1G60900, AT1G60970, AT1G61100, AT1G61105, AT1G61150, AT1G61270, AT1G61353, AT1G61370, AT1G61390, AT1G61400, AT1G61420, AT1G61440, AT1G61450, AT1G61460, AT1G61470, AT1G61475,
AT1G61480, AT1G61490, AT1G61550, AT1G61610, AT1G61620, AT1G61710, AT1G61730, AT1G61750, AT1G61890, AT1G62010, AT1G62110, AT1G62250, AT1G62270, AT1G62301, AT1G62310, AT1G62320, AT1G62840, AT1G63070, AT1G63080, AT1G63100, AT1G63230, AT1G63290, AT1G63522, AT1G63530, AT1G63560,
AT1G63570, AT1G63580, AT1G63660, AT1G63720, AT1G63730, AT1G63740, AT1G63750, AT1G63820, AT1G63830, AT1G63850, AT1G63860, AT1G64010, AT1G64020, AT1G64330, AT1G64380, AT1G64385, AT1G64500, AT1G64583, AT1G64680, AT1G64830, AT1G64840, AT1G64850, AT1G64890, AT1G64910, AT1G65000,
AT1G65140, AT1G65481, AT1G65483, AT1G65486, AT1G65500, AT1G65510, AT1G65541, AT1G65550, AT1G65690, AT1G65710, AT1G65720, AT1G65845, AT1G65850, AT1G65870, AT1G65900, AT1G65907, AT1G66080, AT1G66090, AT1G66190, AT1G66250, AT1G66360, AT1G66440, AT1G66530, AT1G66780, AT1G66790,
AT1G66800, AT1G66830, AT1G66910, AT1G66920, AT1G67050, AT1G67120, AT1G67270, AT1G67310, AT1G67340, AT1G67410, AT1G67460, AT1G67470, AT1G67540, AT1G67620, AT1G67635, AT1G67640, AT1G67670, AT1G67680, AT1G67690, AT1G67820, AT1G67910, AT1G67920, AT1G67930, AT1G68070, AT1G68080,
AT1G68110, AT1G68140, AT1G68180, AT1G68330, AT1G68400, AT1G68470, AT1G68620, AT1G68630, AT1G68650, AT1G68680, AT1G68730, AT1G68872, AT1G68905, AT1G68920, AT1G68930, AT1G68940, AT1G68945, AT1G69000, AT1G69030, AT1G69050, AT1G69160, AT1G69210, AT1G69330, AT1G69340, AT1G69350,
AT1G69430, AT1G69450, AT1G69470, AT1G69480, AT1G69520, AT1G69550, AT1G69570, AT1G69660, AT1G69760, AT1G69790, AT1G69818, AT1G69900, AT1G69910, AT1G69980, AT1G70100, AT1G70130, AT1G70185, AT1G70200, AT1G70209, AT1G70250, AT1G70420, AT1G70590, AT1G70650, AT1G70810, AT1G70944,
AT1G70949, AT1G70950, AT1G70970, AT1G71015, AT1G71060, AT1G71070, AT1G71080, AT1G71170, AT1G71200, AT1G71210, AT1G71280, AT1G71520, AT1G71530, AT1G71691, AT1G71730, AT1G71740, AT1G71866, AT1G71910, AT1G72020, AT1G72060, AT1G72100, AT1G72110, AT1G72120, AT1G72125, AT1G72141,
AT1G72200, AT1G72210, AT1G72220, AT1G72290, AT1G72580, AT1G72590, AT1G72740, AT1G72855, AT1G72860, AT1G72870, AT1G72880, AT1G72950, AT1G73020, AT1G73200, AT1G73325, AT1G73340, AT1G73430, AT1G73490, AT1G73530, AT1G73600, AT1G73655, AT1G73740, AT1G73760, AT1G73860, AT1G73875,
AT1G73970, AT1G73980, AT1G74010, AT1G74070, AT1G74140, AT1G74150, AT1G74220, AT1G74270, AT1G74280, AT1G74290, AT1G74300, AT1G74360, AT1G74370, AT1G74440, AT1G74448, AT1G74490, AT1G74610, AT1G74620, AT1G74640, AT1G74680, AT1G74750, AT1G74770, AT1G74780, AT1G74790, AT1G74840,
AT1G74870, AT1G74929, AT1G74990, AT1G75140, AT1G75163, AT1G75170, AT1G75200, AT1G75210, AT1G75230, AT1G75300, AT1G75335, AT1G75460, AT1G75510, AT1G75620, AT1G75670, AT1G75710, AT1G75770, AT1G75860, AT1G75870, AT1G75900, AT1G76070, AT1G76120, AT1G76140, AT1G76220, AT1G76330,
AT1G76350, AT1G76370, AT1G76380, AT1G76440, AT1G76450, AT1G76580, AT1G76600, AT1G76610, AT1G76660, AT1G76770, AT1G76780, AT1G76810, AT1G76820, AT1G76970, AT1G77010, AT1G77122, AT1G77170, AT1G77200, AT1G77260, AT1G77270, AT1G77290, AT1G77330, AT1G77420, AT1G77525, AT1G77530,
AT1G77620, AT1G77655, AT1G77765, AT1G77770, AT1G77810, AT1G77815, AT1G77992, AT1G78180, AT1G78190, AT1G78250, AT1G78410, AT1G78460, AT1G78480, AT1G78500, AT1G78530, AT1G78550, AT1G78560, AT1G78780, AT1G78830, AT1G78915, AT1G79030, AT1G79070, AT1G79075, AT1G79130, AT1G79570,
AT1G79600, AT1G79620, AT1G79870, AT1G79980, AT1G79990, AT1G80130, AT1G80200, AT1G80230, AT1G80290, AT1G80450, AT1G80510, AT1G80520, AT1G80530, AT1G80720, AT1G80745, AT1G80910, AT2G01010, AT2G01020, AT2G01021, AT2G01023, AT2G01060, AT2G01070, AT2G01400, AT2G01480, AT2G01560,
AT2G01600, AT2G01690, AT2G01740, AT2G01790, AT2G01990, AT2G02060, AT2G02061, AT2G02515, AT2G02520, AT2G02550, AT2G02610, AT2G02730, AT2G02960, AT2G03010, AT2G03110, AT2G03130, AT2G03330, AT2G03690, AT2G03810, AT2G03821, AT2G03850, AT2G03955, AT2G04046, AT2G04050, AT2G04070,
AT2G04090, AT2G04115, AT2G04378, AT2G04390, AT2G04495, AT2G04500, AT2G04650, AT2G04680, AT2G04740, AT2G04860, AT2G04925, AT2G05140, AT2G05160, AT2G05320, AT2G05752, AT2G05755, AT2G05910, AT2G06025, AT2G06090, AT2G07180, AT2G07190, AT2G07981, AT2G09795, AT2G10537, AT2G11910,
AT2G12461, AT2G13350, AT2G13550, AT2G13623, AT2G13665, AT2G13900, AT2G14080, AT2G14160, AT2G14290, AT2G14635, AT2G14690, AT2G14692, AT2G14830, AT2G14878, AT2G14900, AT2G15170, AT2G15327, AT2G15345, AT2G15555, AT2G15640, AT2G15670, AT2G15730, AT2G15780, AT2G15830, AT2G16220,
AT2G16245, AT2G16250, AT2G16270, AT2G16530, AT2G16592, AT2G16594, AT2G16595, AT2G16870, AT2G17036, AT2G17043, AT2G17525, AT2G17600, AT2G17723, AT2G17740, AT2G17760, AT2G18110, AT2G18140, AT2G18162, AT2G18200, AT2G18270, AT2G18420, AT2G18540, AT2G18560, AT2G18690, AT2G18770,
AT2G18910, AT2G18940, AT2G19010, AT2G19050, AT2G19060, AT2G19090, AT2G19130, AT2G19160, AT2G19180, AT2G19210, AT2G19460, AT2G19700, AT2G19710, AT2G19740, AT2G19790, AT2G19920, AT2G19980, AT2G20110, AT2G20142, AT2G20170, AT2G20320, AT2G20350, AT2G20453, AT2G20562, AT2G20760,
AT2G20780, AT2G20784, AT2G20805, AT2G20830, AT2G20835, AT2G20930, AT2G20950, AT2G21010, AT2G21160, AT2G21200, AT2G21210, AT2G21230, AT2G21340, AT2G21480, AT2G21520, AT2G21550, AT2G21820, AT2G21830, AT2G21840, AT2G21850, AT2G22030, AT2G22230, AT2G22241, AT2G22280, AT2G22426,
AT2G22580, AT2G22650, AT2G22730, AT2G22795, AT2G22880, AT2G22942, AT2G23171, AT2G23200, AT2G23230, AT2G23270, AT2G23300, AT2G23321, AT2G23370, AT2G23450, AT2G23520, AT2G23530, AT2G23690, AT2G23700, AT2G23820, AT2G23830, AT2G23900, AT2G23945, AT2G23985, AT2G24030, AT2G24130,
AT2G24170, AT2G24250, AT2G24300, AT2G24550, AT2G24600, AT2G24620, AT2G24693, AT2G24735, AT2G25010, AT2G25120, AT2G25185, AT2G25220, AT2G25250, AT2G25310, AT2G25355, AT2G25410, AT2G25482, AT2G25520, AT2G25530, AT2G25590, AT2G25735, AT2G25737, AT2G25870, AT2G25910, AT2G25950,
AT2G25980, AT2G25990, AT2G26050, AT2G26190, AT2G26240, AT2G26360, AT2G26370, AT2G26380, AT2G26470, AT2G26865, AT2G26970, AT2G27080, AT2G27090, AT2G27280, AT2G27310, AT2G27315, AT2G27320, AT2G27389, AT2G27390, AT2G27420, AT2G27590, AT2G27660, AT2G27720, AT2G28080, AT2G28200,
AT2G28270, AT2G28390, AT2G28450, AT2G28460, AT2G28507, AT2G28570, AT2G28590, AT2G28620, AT2G28625, AT2G28755, AT2G28770, AT2G28940, AT2G28960, AT2G28970, AT2G28990, AT2G29000, AT2G29065, AT2G29150, AT2G29220, AT2G29340, AT2G29520, AT2G29590, AT2G29600, AT2G29679, AT2G29780,
AT2G29790, AT2G29910, AT2G29920, AT2G29995, AT2G30000, AT2G30020, AT2G30060, AT2G30090, AT2G30100, AT2G30180, AT2G30220, AT2G30300, AT2G30310, AT2G30530, AT2G30560, AT2G30650, AT2G30660, AT2G30710, AT2G30730, AT2G30740, AT2G30780, AT2G30840, AT2G30850, AT2G30940, AT2G30984,
AT2G30985, AT2G31018, AT2G31090, AT2G31100, AT2G31110, AT2G31130, AT2G31335, AT2G31345, AT2G31410, AT2G31420, AT2G31425, AT2G31540, AT2G31710, AT2G31730, AT2G31800, AT2G31810, AT2G31820, AT2G31862, AT2G31945, AT2G31981, AT2G31990, AT2G32030, AT2G32090, AT2G32110, AT2G32170,
AT2G32220, AT2G32295, AT2G32340, AT2G32350, AT2G32380, AT2G32415, AT2G32450, AT2G32520, AT2G32580, AT2G32600, AT2G32840, AT2G32905, AT2G32910, AT2G33140, AT2G33170, AT2G33350, AT2G33390, AT2G33435, AT2G33550, AT2G33585, AT2G33630, AT2G33640, AT2G33710, AT2G33780, AT2G33793,
AT2G33847, AT2G33850, AT2G33890, AT2G33900, AT2G33910, AT2G33930, AT2G33940, AT2G33950, AT2G33960, AT2G33970, AT2G34000, AT2G34185, AT2G34210, AT2G34224, AT2G34230, AT2G34240, AT2G34315, AT2G34330, AT2G34350, AT2G34400, AT2G34580, AT2G34620, AT2G34670, AT2G34810, AT2G34910,
AT2G34930, AT2G34950, AT2G35030, AT2G35250, AT2G35260, AT2G35380, AT2G35658, AT2G35680, AT2G35730, AT2G35790, AT2G35810, AT2G35820, AT2G35830, AT2G35850, AT2G35880, AT2G35910, AT2G36180, AT2G36210, AT2G36255, AT2G36260, AT2G36330, AT2G36410, AT2G36440, AT2G36470, AT2G36550,
AT2G36571, AT2G36580, AT2G36600, AT2G36690, AT2G36695, AT2G36885, AT2G36895, AT2G37140, AT2G37190, AT2G37240, AT2G37310, AT2G37320, AT2G37440, AT2G37660, AT2G37670, AT2G37680, AT2G37780, AT2G37810, AT2G37820, AT2G37880, AT2G37975, AT2G38152, AT2G38250, AT2G38255, AT2G38550,
AT2G38646, AT2G38680, AT2G38740, AT2G38823, AT2G38870, AT2G38890, AT2G38900, AT2G39040, AT2G39170, AT2G39210, AT2G39260, AT2G39270, AT2G39390, AT2G39400, AT2G39410, AT2G39415, AT2G39420, AT2G39430, AT2G39500, AT2G39518, AT2G39530, AT2G39540, AT2G39580, AT2G39630, AT2G39640,
AT2G39690, AT2G39710, AT2G39851, AT2G39920, AT2G39960, AT2G39980, AT2G40004, AT2G40008, AT2G40010, AT2G40020, AT2G40113, AT2G40205, AT2G40260, AT2G40400, AT2G40480, AT2G40520, AT2G40600, AT2G40860, AT2G40920, AT2G40990, AT2G40995, AT2G41020, AT2G41120, AT2G41130, AT2G41160,
AT2G41170, AT2G41178, AT2G41440, AT2G41451, AT2G41550, AT2G41600, AT2G41640, AT2G41710, AT2G41750, AT2G41770, AT2G41780, AT2G41790, AT2G41810, AT2G41830, AT2G41835, AT2G41890, AT2G41945, AT2G41950, AT2G42020, AT2G42060, AT2G42110, AT2G42170, AT2G42270, AT2G42310, AT2G42320,
AT2G42360, AT2G42390, AT2G42520, AT2G42650, AT2G42690, AT2G42700, AT2G42730, AT2G42750, AT2G42770, AT2G42780, AT2G42900, AT2G42980, AT2G43090, AT2G43140, AT2G43150, AT2G43371, AT2G43390, AT2G43580, AT2G43590, AT2G43610, AT2G43620, AT2G43630, AT2G43690, AT2G43720, AT2G43760,
AT2G43770, AT2G43780, AT2G43890, AT2G44040, AT2G44090, AT2G44198, AT2G44200, AT2G44220, AT2G44290, AT2G44360, AT2G44370, AT2G44380, AT2G44390, AT2G44400, AT2G44420, AT2G44430, AT2G44580, AT2G44600, AT2G44760, AT2G44770, AT2G44860, AT2G44920, AT2G45023, AT2G45120, AT2G45320,
AT2G45360, AT2G45406, AT2G45434, AT2G45500, AT2G45620, AT2G45670, AT2G45730, AT2G45850, AT2G45910, AT2G45920, AT2G46150, AT2G46160, AT2G46170, AT2G46308, AT2G46375, AT2G46380, AT2G46493, AT2G46494, AT2G46535, AT2G46620, AT2G46690, AT2G46735, AT2G46850, AT2G46910, AT2G46915,
AT2G47010, AT2G47115, AT2G47150, AT2G47200, AT2G47210, AT2G47380, AT2G47550, AT2G47630, AT2G47660, AT2G47680, AT2G47690, AT2G47820, AT2G47890, AT2G47950, AT2G47960, AT2G48000, AT2G48130, AT3G01085, AT3G01142, AT3G01160, AT3G01170, AT3G01202, AT3G01230, AT3G01323, AT3G01326,
AT3G01327, AT3G01329, AT3G01331, AT3G01400, AT3G01513, AT3G01520, AT3G01730, AT3G01740, AT3G01820, AT3G01830, AT3G01850, AT3G01860, AT3G01870, AT3G01880, AT3G01920, AT3G01961, AT3G01980, AT3G02010, AT3G02242, AT3G02250, AT3G02270, AT3G02280, AT3G02315, AT3G02320, AT3G02420,
AT3G02430, AT3G02500, AT3G02590, AT3G02670, AT3G02700, AT3G02710, AT3G02790, AT3G02840, AT3G02880, AT3G02960, AT3G03000, AT3G03150, AT3G03160, AT3G03272, AT3G03280, AT3G03320, AT3G03500, AT3G03560, AT3G03570, AT3G03610, AT3G03670, AT3G03680, AT3G03700, AT3G03826, AT3G03828,
AT3G03845, AT3G03920, AT3G03990, AT3G04180, AT3G04210, AT3G04220, AT3G04250, AT3G04300, AT3G04310, AT3G04320, AT3G04330, AT3G04350, AT3G04360, AT3G04540, AT3G04545, AT3G04590, AT3G04600, AT3G04700, AT3G04721, AT3G04732, AT3G04760, AT3G04780, AT3G04854, AT3G04890, AT3G04970,
AT3G05160, AT3G05270, AT3G05350, AT3G05390, AT3G05400, AT3G05460, AT3G05540, AT3G05545, AT3G05550, AT3G05640, AT3G05685, AT3G05700, AT3G05725, AT3G05727, AT3G05730, AT3G06125, AT3G06142, AT3G06170, AT3G06210, AT3G06220, AT3G06340, AT3G06520, AT3G06620, AT3G06630, AT3G06640
